Organism: Homo sapiens
Source: Gene Ontology annotations
Aspect: biological process
Evidence codes: IEA electronic annotation; ISS sequence or structural similarity

Genes annotated directly (2):
- MSX1 (msh homeobox 1): involved in, ISS; IEA
- SHH (sonic hedgehog signaling molecule): involved in, ISS; IEA

Further genes annotated to more specific terms (4):
- APCDD1 (APC down-regulated 1)
- BMP2 (bone morphogenetic protein 2)
- CD34 (CD34 molecule)
- EDN1 (endothelin 1)

GO term: regulation of odontogenesis
Any process that modulates the frequency, rate or extent of the formation and development of a tooth or teeth.
Identifier: GO:0042481
Synonyms: regulation of tooth development
Parent terms: is a regulation of animal organ morphogenesis
Regulates: regulates odontogenesis
Child terms with annotated genes: positive regulation of odontogenesis (4); regulation of odontogenesis of dentin-containing tooth (1)
